# Cholesterol biosynthesis

Organism: Homo sapiens
Source: Harmonizome dataset Reactome Pathways 2024
Set type: pathway
Association: protein-pathway associations from curated pathways
Measurement: association by literature curation

Genes (27):
ACAT2, ARV1, CYP51A1, DHCR24, DHCR7, EBP, FDFT1, FDPS, GGPS1, HMGCR, HMGCS1, HSD17B7, IDI1, IDI2, LBR, LSS, MSMO1, MVD, MVK, NSDHL, PLPP6, PMVK, SC5D, SQLE, SREBF1,
SREBF2, TM7SF2

Link: https://reactome.org/PathwayBrowser/#/R-HSA-191273
